Organism: Homo sapiens
Source: Harmonizome dataset GeneRIF Biological Term Annotations
Set type: biological term
Association: gene-biological term associations from literature-supported statements describing functions of genes
Measurement: association by literature curation

Genes (302):
ABCA1, ABL1, ACE, ACE2, ADAM17, ADORA2B, ADRA1A, ADRA2B, ADRB1, ADRB2, AGER, AGT, AGTR1, AKT1, ALK, ANGPT1, ANGPT2, ANGPTL2, AOC3, APOC1, APP, AREG, ATF1, ATM, ATP2A2,
ATP5IF1, BAX, BDKRB2, BDNF, BIRC5, BMP2, BRAF, BRCA1, BTLA, C5, CALCA, CASP8, CCL17, CCL5, CCN6, CCR5, CD14, CD200, CD244, CD247, CD274, CD28, CD40, CD40LG, CD44,
CD47, CD48, CD80, CDK2, CDKN1A, CETP, CFLAR, CFTR, CHI3L1, CHRD, CLEC5A, CNR1, COL1A2, CRP, CRTC1, CSF2RA, CSPG4, CTLA4, CTNNB1, CTSB, CTSS, CXCL12, CXCL5, CXCL8, CXCR1,
CXCR2, CXCR4, DEFB4A, DGKE, DKK1, DLL4, DRD1, DRD2, DRD4, EDN1, EDNRA, EDNRB, EGF, EGFR, EPHA2, EPO, ERBB2, ERBB3, EREG, ESR1, F2RL1, FAAH, FAS, FASN, FCGR2B,
FCGRT, FGF2, FGF23, FGFR1, FMOD, FMR1, FOXO3, FST, FYB1, GABBR1, GATA3, GDF2, GJA1, GP6, GPBAR1, GRK5, GRM5, GZMB, HAMP, HAVCR2, HDAC2, HGF, HIF1A, HMGB1, HMOX1,
HRK, HSPA5, ICAM1, ICOS, IDO1, IER3, IFIH1, IFN1@, IFNA1, IFNB1, IFNG, IFNGR1, IGF1R, IL10, IL12A, IL12B, IL13, IL17A, IL18, IL1A, IL1B, IL1RN, IL21, IL21R, IL4,
IL6, IL6R, IRAK1, IRAK4, IRF3, ITGA2, ITGA4, ITGA6, ITGAM, ITGB1, JAM3, JUN, KCNA3, KCNA5, KCNH2, KCNIP3, KCNIP4, KCNJ2, KCNMA1, KCNN4, KCNQ1, KDR, KISS1, KLLN, KLRG1,
KLRK1, KRAS, LEP, LGALS3, LHB, LILRB1, LILRB3, LTB4R, LTB4R2, LTBR, MAP2K1, MAPK1, MAPK14, MAPK3, MCAM, MCL1, MDM2, MEN1, MESP1, MET, MFGE8, MIF, MIR132, MIR149, MIR210,
MIR32, MMP14, MMP2, MMP3, MMP9, MTOR, MUC16, MYC, MYD88, NCR3, NFE2L2, NFKB1, NOD2, NOS3, NOTCH1, NOX4, NPPC, NR3C2, NTRK2, OLR1, P2RX7, P2RY1, P2RY12, PBK, PDCD1,
PDCD1LG2, PDGFB, PF4, PFKFB3, PIK3CA, PIK3CB, PINK1, PLA2G10, POLB, POMC, POU2F1, PPARG, PRDX1, PRKCD, PRKCE, PRKCG, PRKDC, PRKN, PRLR, PROM1, PTEN, PTGS2, PTPN6, PTPRZ1, PTX3,
RAC1, RACK1, RAP1A, REN, RHOJ, ROCK1, S100B, SELL, SELPLG, SEPTIN9, SFRP1, SIRPA, SIRT1, SKP2, SLC22A4, SMAD3, SNCG, SOD3, SREBF1, STAT2, STAT3, SYK, TERT, TFAP2A, TGFB1,
TGFB2, TGFB3, TGFBR2, TLR2, TLR4, TLR9, TLX1, TNF, TNFRSF10B, TNFRSF1B, TNFSF10, TNFSF14, TOMM22, TOMM40, TOMM70, TP53, TRPA1, TRPM8, TRPV1, TSLP, TSPO, UNC93B1, VASP, VCAM1, VEGFA,
WNT1, WNT3A

Gene set: blockade
